# Fatty acid synthase complex

Organism: Homo sapiens
Source: Enrichr library Jensen COMPARTMENTS
Set type: proteins located in a subcellular compartment
Resource: http://compartments.jensenlab.org/

Genes (607):
STAT1, LPL, FBF1, TNFRSF8, CDK11A, IL11, IL18, DDIT3, BNIP3, ADIPOR1, TIMP1, IFNB1, BCL2A1, GBA1, MECR, CX3CR1, CCR2, MAP3K1, CCNB1, MGMT, IL6R, NME1, CCL2, LPIN1, KRAS,
CCL4, IL4, FASN, PGD, SLC27A1, ZAP70, MTOR, GK, AR, IL16, RARS1, CD1D, CXCL9, VTCN1, SERPINB9, MET, BIRC7, TIA1, ABCG8, ESR2, SELE, POLM, FCMR, LTBR, TERT,
RELA, EDAR, TET2, CALM1, NCR1, ACACA, IRF4, CDKN1B, STAT6, ENPEP, BCL2L1, DCT, CD70, ARID5A, TRAF4, SUMO1, CHEK2, ACE, CASP9, NIT1, TNFSF8, PYCARD, CYCS, APAF1, BAX,
RIPK2, ITGAM, BID, CALM2, DECR1, KRT8, IRF8, CD40, IL24, HSA-MIR-155-5P, FOXO1, IRF1, FGF2, IL6, CXCR5, IRF2, DDX41, TNFSF13, UCP3, TNFRSF6B, CD2, TNFSF4, BABAM2, ACADL, FAIM2,
TRAF3, PDCD1, PMAIP1, EDA2R, LEP, IER3, DIABLO, CASP10, ACTA2, FCGR2B, LGALS3, RIPK3, TNFRSF11B, TNFSF12, CDC25C, CXCL2, MAP3K5, TNFRSF14, APOB, TRIM7, RIPK1, IGF1, INSIG1, SIRT1, CD44,
MAP2K4, CRADD, STAT3, CPT1B, STAT5B, ALB, SREBF1, SLC2A4, ICOSLG, BAG1, CXCR1, CR2, ELOVL5, AIFM1, HTRA2, SESN1, TIMP3, YY1, FGF21, BCL2, CDK4, IL5, PRRG1, KIR3DL1, GNLY,
CD40LG, IFNA1, TYMS, MAP2K7, ABCG5, BAK1, CALM3, STYK1, HSPA5, TIMP2, ASAH1, CD38, FCGR3B, JAK2, CASP7, SNORD115, RPS6KB1, TNFRSF1A, CEBPA, CD276, HSA-MIR-98-5P, CSF2RB, CD58, JAK3, CD247,
ACACB, CYP7A1, KLRD1, CD83, CHUK, TLR9, MPO, G6PC1, CASP5, FASTKD2, MIR601, LDB3, TNFRSF21, MAP2K1, HSPB1, HLA-G, PMEL, NEURL1B, ELDR, BCL2L2, CIDEB, RBM5, TP53, CEBPB, CASP2,
EGF, CASP6, AATF, PARP1, FAIM, IRF5, FABP1, AKT1, CLU, CIMIP1, CCL11, SLC27A6, AWAT1, VCAM1, SERPINE1, C3W5P5, CSF2RA, LAIR1, SOCS3, ADD1, INHA, SLC50A1, S100B, HSD17B8, PGF,
SLC2A2, ICAM1, CXCL1, CYP2E1, CDKN1A, ME3, IL2RA, MLXIPL, CXCL12, MTTP, XBP1, MICA, LHX4, NSDHL, PHLDA1, PFAS, FYN, HIF1A, STRADB, PGR, IKBKG, ELOVL1, IL2, TNFAIP3, TFG,
CD19, MTCH2, GOT2, BCL2L11, NGFR, WWOX, PTPN1, XIAP, LIPE, PEA15, GPNMB, EBAG9, ME2, TBX21, OXSM, PTPN6, H6PD, TIAL1, DFFB, CTSC, NR1H4, MAPK3, CD48, ICAM2, ZNF385B,
LILRB1, BIRC6, TP53I3, TNFAIP8, IL1R1, NR1H3, NOS2, BCL10, TRADD, BFAR, SCD, NFKB1, CIDEA, IKBKB, ENDOG, HRK, DGAT2, PHLDA3, TRAF6, LCK, TNF, TNFRSF9, MAPK8, CCL5, PLCG1,
DEPP1, TNFSF15, NR4A1, EGFR, DEDD, NFKB2, CREB1, SIVA1, ULBP1, CD69, GSTP1, EGR3, KLRC1, GADD45A, TANK, DAPK1, BIRC2, DEDD2, USHBP1, VEGFA, CTNNB1, IFT43, MAPK1, IL17A, BBC3,
NELFCD, IL7, TRAF5, PTPN13, NAIP, IL9, CDK1, CPNE7, ATM, ABCB1, FAS, HGF, ITGAE, IL3, ADIPOR2, CSF2, LDLR, MUC1, FASLG, SREBF2, TNFSF9, DNASE1L3, C1QA, NT5C, APOE,
CPT2, CASP12, CCL17, TLR5, ZNF775, PISRT1, FGF7, HSP90AA1, PCK2, CD28, ELOVL2, NFKBIA, CDKN2A, TLR2, CDK2, IL21R, SMPD1, BIRC3, NGF, MMP7, SELL, CAT, CD7, NRAS, GIMAP8,
DGAT1, RBM17, IL10, PLIN2, SPN, CFLAR, PDK4, SOCS1, FOXO3, IFNG, DAXX, ERBB2, ERVW-1, GCG, CRP, ITGAX, GAPT, BIK, MED27, HSPB3, IL6ST, MOG, FUT4, CD27, PRL,
HSPA4, SH2D1A, HMGA1, IL2RB, TNFRSF4, FADD, TRIAP1, PTEN, CASP8, ITGAL, SRC, TOP1, DFFA, MMP9, B2M, THRSP, MYC, HRAS, HSD17B14, RETN, NR3C1, CASP4, CD79A, LINC01562, RAG1,
TNFRSF13B, CSF1R, FAF1, ACSL1, MAPK14, SMPD2, BTG3, IL1A, SDC1, FGL2, ABCG1, KRT18, PTGS2, ACTB, CCR9, C11orf21, CASP3, GAL, GAPDH, GLIS2, NMT1, FCGR3A, FOXP3, THY1, ELOVL6,
PI4K2A, SCD5, DAP, CD59, PTPRC, RTL10, IGF1R, STAT5A, JUN, BCAP31, MMP3, INS, PIDD1, LYN, CSF3, MALT1, HSA-MIR-651-5P, HMGCR, IRS1, SPP1, TNFRSF1B, HSA-MIR-23A-3P, SEZ6L2, KIT, CD80,
EPO, MAPK9, MAP3K15, RAG2, NLRP10, HMOX1, AVIL, ESR1, FASTK, CCDC57, IL13, FAS-AS1, IRS2, CCR3, STK24, CD34, ITGA4, CD5, ABCA1, PHLDA2, CD8A, CASP1, CD68, GZMB, LTA,
TNFRSF18, TNFRSF10C, FOS, GZMA, TNFRSF10A, ANXA5, LAG3, TNFSF10, CD86, SP1, MDM2, IL1B, SGCB, ACKR2, ACLY, MBP, CCL3, IVD, BPESC1, PLIN1, ATG5, TP53AIP1, CXCR3, BCL2L12, CCND1,
ACOX1, FASTKD1, SOD1, UCP1, H2BC21, KDR, PTPA, HSPB2-C11orf52, TGFB2, HLA-E, IL7R, NCAM1, EZR, ECRG4, BRCA1, BCL2L2-PABPN1, ADIPOQ, HPGDS, FHIT, FEM1B, CXCL8, B3GAT1, CPT1C, HAVCR2, CTLA4,
MYD88, UCP2, PPARG, DNTT, PNPLA2, HLA-F, DDX53, TNFRSF10B, JAZF1, GCK, DUSP1, WNT10B, EGR1, TLR4, TNFRSF25, ITIH4, TRAF2, TNFRSF10D, PAXBP1, BCL6, PAWR, TGFB1, MLKL, CAV1, MMP1,
CSF1, KITLG, CCND2, BDNF, IL4R, TRAF1, CCL4L1, EFCAB5, TLR3, ZMAT3, ELANE, CCR5, IL15, INCA1, SIGLEC9, IL3RA, SPTAN1, ME1, TFRC, CD274, TNFSF11, PPARA, MMP2, REL, CPT1A,
MCL1, TNFSF13B, CD4, CCR7, CXCR4, FABP4, CXCL10
